Disease: Developmental delay due to methylmalonate semialdehyde dehydrogenase deficiency
Species: Homo sapiens
Database: Orphanet rare diseases and associated genes
Description: A rare, genetic, inborn error of branched-chain amino acid metabolism disorder, with a highly variable clinical and biochemical phenotype, typically characterized by mild to severe global developmental delay, elevated methylmalonic acid and, occasionally, lactic acid plasma levels, and chronic methylmalonic aciduria, which may be accompanied by elevation of additional organic or amino acids in urine (e.g. beta-alanine, methionine, 3-hydroxypropionic, 3-aminoisobutyric and/or 3-hydroxyisobutyric acid). Microcephaly, mild craniofacial dysmorphism, axial hypotonia, liver failure, and central nervous system abnormalities on MRI have also been reported.
Identifier: ORPHA:289307
Parent terms: is a Disorder of branched-chain amino acid metabolism

Associated genes (1):
- ALDH6A1 (aldehyde dehydrogenase 6 family member A1): disease-causing germline mutation(s), PMID:21863277 PMID:10971205
